# regulation of testosterone biosynthetic process (GO:2000224)

Organism: Homo sapiens
Source: miEAA, GO Annotations indirect mature

microRNAs (2):
- hsa-miR-155-5p
- hsa-miR-98-5p
